Organism: Homo sapiens
Source: Enrichr library Rummagene transcription factors
Set type: gene sets mined from supplementary tables of open-access papers
Resource: https://rummagene.com/

Genes (80):
USP32, STAT5B, MYH9, SORL1, STAT3, KCNJ15, MBOAT2, FCGR2A, LIN7A, FAM53C, PROK2, NIBAN1, MGAM, HYCC2, PLXNC1, PTPRC, NUMB, GMIP, PPP4R2, PPP1R3B, ACSL1, EGLN1, RALGAPA2, LRRC4, UBXN2B,
GNG10, GCA, PTPRJ, CFLAR, RAB33B, PIK3CD, STXBP3, LITAF, APBB1IP, USP9X, HAPSTR1, SRPK1, TLR1, PCNX1, MMP25, NAMPT, ACOX1, STEAP4, BASP1, PADI2, LMTK1, HSDL2, SH3GLB1, RNF149, UBAP1,
VPS8, C1RL, ATF6, CREB5, AQP9, FNIP1, LIMK2, ECE1, PPP1R3D, SLC25A44, SDCBP, IRAG1, MTMR3, TGFA, IFNAR1, WDFY3, ALPK1, SVIL, ROPN1L, CCPG1, RALB, MANSC1, USP6, ADM, CDS2,
LBR, SBNO2, TECPR2, ACTN1, PJA2

Gene list: PMC4196925-pone.0109760.s005.xlsx-Supp Table 1 Genes In Immune mo-STAT5B Mod STAT5B
Study: PMC4196925
